Phenotype: defective assembly of class II molecules
Species: Mus musculus
Database: Mouse Genome Informatics, Mammalian Phenotype annotations of single-gene genotypes
Description: impaired production of major histocompatibility complex class II molecules
Identifier: MP:0005043
Parent terms: is a abnormal antigen presentation via MHC class II

Genes whose perturbation gives this phenotype (3):
- Cd74 (CD74 antigen (invariant polypeptide of major histocompatibility complex, class II antigen-associated)): Cd74<tm1Liz>/Cd74<tm1Liz> PMID:8098731; Cd74<tm1Liz>/Cd74<tm1Liz> PMID:7553002; Cd74<tm3Liz>/Cd74<tm3Liz> PMID:8977190
- H2-DMa (histocompatibility 2, class II, locus DMa): H2-DMa<tm1Liz>/H2-DMa<tm1Liz> PMID:11290790
- H2-Ob (histocompatibility 2, O region beta locus): H2-Ob<em1Tvg>/H2-Ob<em1Tvg> PMID:28813660
